Relations of Homo sapiens KLHL14 in curated interaction databases, through Pathway Commons

KLHL14 interacts with AFG2B (BioGRID) [PMID 33961781]; ALG3 (IntAct/BioGRID) [PMID 26186194, 28514442, 33961781]; ARAF (BioGRID) [PMID 33961781]; ARHGAP32 (BioGRID) [PMID 33961781]; ARHGAP35 (BioGRID) [PMID 33961781]; ARHGEF10 (BioGRID) [PMID 33961781]; BBS2 (BioGRID) [PMID 33961781]; BBS7 (BioGRID) [PMID 33961781]; BTBD7 (BioGRID) [PMID 33961781]; CCZ1 (BioGRID) [PMID 33961781]; CCZ1B (BioGRID) [PMID 33961781]; CPNE7 (BioGRID) [PMID 33961781]; CUL7 (BioGRID) [PMID 33961781]; DBNL (BioGRID) [PMID 33961781]; DDX28 (BioGRID) [PMID 33961781]; DDX39A (BioGRID) [PMID 32393512]; EIF2AK4 (BioGRID) [PMID 33961781]; ETV6 (BioGRID) [PMID 33961781]; FBXL17 (IntAct/BioGRID) [PMID 26186194, 28514442, 33961781]; FLAD1 (IntAct/BioGRID) [PMID 26186194, 28514442, 33961781]; FOXP1 (BioGRID) [PMID 33961781]; HERC1 (BioGRID) [PMID 33961781]; HJURP (BioGRID) [PMID 33961781]; HSP90AA1 (BioGRID) [PMID 22939624]; HSP90AB1 (IntAct) [PMID 22939624].
KLHL14 interacts with IFT122 (BioGRID) [PMID 33961781]; IPP (BioGRID) [PMID 33961781]; IQGAP3 (BioGRID) [PMID 33961781]; KBTBD4 (BioGRID) [PMID 33961781]; KCTD21 (IntAct/BioGRID) [PMID 26186194, 28514442, 33961781]; KLHL13 (BioGRID) [PMID 33961781]; KLHL15 (BioGRID) [PMID 33961781]; KLHL21 (BioGRID) [PMID 33961781]; KLHL22 (BioGRID) [PMID 33961781]; KLHL24 (BioGRID) [PMID 33961781]; KLHL26 (IntAct/BioGRID) [PMID 26186194, 28514442, 33961781]; KLHL28 (IntAct/BioGRID) [PMID 28514442, 33961781]; KLHL9 (BioGRID) [PMID 33961781]; MISP (BioGRID) [PMID 33961781]; MTR (BioGRID) [PMID 33961781]; MYO10 (BioGRID) [PMID 33961781]; NEU3 (BioGRID) [PMID 33961781]; NUDCD3 (IntAct/BioGRID) [PMID 26186194, 28514442, 33961781]; PASK (BioGRID) [PMID 33961781]; PAX5 (BioGRID) [PMID 33961781]; PEX6 (BioGRID) [PMID 33961781]; PPP2R5A (BioGRID) [PMID 33961781]; PPP2R5B (BioGRID) [PMID 33961781]; PPP2R5D (BioGRID) [PMID 33961781]; PPP2R5E (BioGRID) [PMID 33961781].
KLHL14 interacts with RELN (BioGRID) [PMID 33961781]; SARDH (BioGRID) [PMID 33961781]; SBF1 (BioGRID) [PMID 33961781]; SMG8 (BioGRID) [PMID 33961781]; TAF6L (BioGRID) [PMID 33961781]; TANGO6 (BioGRID) [PMID 33961781]; TCP11L1 (BioGRID) [PMID 33961781]; TEP1 (BioGRID) [PMID 33961781]; TOP3B (BioGRID) [PMID 33961781]; TOR1A (BioGRID) [PMID 19535332]; TRAPPC11 (BioGRID) [PMID 33961781]; TRAPPC8 (BioGRID) [PMID 33961781]; TSEN15 (BioGRID) [PMID 33961781]; TTC1 (BioGRID) [PMID 33961781]; TUBA1A (BioGRID) [PMID 33961781]; WDR6 (BioGRID) [PMID 33961781]; ZBTB24 (BioGRID) [PMID 33961781]; ZNF521 (BioGRID) [PMID 33961781]; ZNFX1 (BioGRID) [PMID 33961781]; ZNG1C (BioGRID) [PMID 33961781].
KLHL14 is in a complex with CUL3 (IntAct) [PMID 14681455, 24959344, 29249570, 35580799]; RBX1 (IntAct) [PMID 14681455, 24959344, 29249570, 35580799].